microRNA set: vitamin D3 metabolic process (GO:0070640)
Species: Rattus norvegicus
Database: miEAA, GO Annotations indirect mature

microRNAs (1):
- rno-miR-214-3p
